Organism: Sus scrofa
Source: Gene Ontology annotations
Aspect: biological process
Evidence codes: IEA electronic annotation

Genes annotated directly (3):
- BMP7 (bone morphogenetic protein 7): involved in, IEA
- CTNNB1 (catenin beta 1): involved in, IEA
- PTF1A (pancreas associated transcription factor 1a): involved in, IEA

Further genes annotated to more specific terms (33):
ATF2, ATF5, CD3E, CEND1, CLP1, COQ8B, DLL1, EGR2, EN1, FAIM2, FOXC1, GRID2, HAP1, HSPA5, KCNE1, KIF14, MDK, ME3, NAV2, NEUROD1, NEUROD2, OGDH, PHOX2B, PROX1, SEMA4C,
SEZ6L, SEZ6L2, SHH, TRNP1, UQCRQ, WHRN, WNT1, ZNF365

GO term: hindbrain development
The process whose specific outcome is the progression of the hindbrain over time, from its formation to the mature structure. The hindbrain is the posterior of the three primary divisions of the developing chordate brain, or the corresponding part of the adult brain (in vertebrates, includes the cerebellum, pons, and medulla oblongata and controls the autonomic functions and equilibrium).
Identifier: GO:0030902
Synonyms: rhombencephalon development
Parent terms: is a animal gross anatomical part developmental process; part of brain development
Child terms with annotated genes: cell differentiation in hindbrain (4); cell proliferation in hindbrain (2); cell migration in hindbrain (2); rhombomere development (1); medulla oblongata development (3); hindbrain morphogenesis (12); hindbrain maturation (1); metencephalon development (30)
